Ankub1
Mus musculus, miEAA, miRTarBase mature

microRNAs (4):
mmu-miR-706, mmu-miR-694, mmu-miR-190b-5p, mmu-miR-190a-5p
